Organism: Homo sapiens
Source: Harmonizome dataset DisGeNET Gene-Disease Associations
Set type: disease
Association: gene-disease associations curated from genetic association studies
Measurement: genetic association by data aggregation from genome-wide association and other genetic association studies

Genes (24):
TIMP1 ANKS1B SNCA SDHAF2 ATP7B TNF PPP3CB CAMK2A HAMP PRNP PPP3CA APOE BHMT CP ASMT CXCL8 AHCY ANXA5 IL10 LOX NDUFB7 IL6 A2M LOXL2

Gene set: Hepatic Form Of Wilson Disease
Link: https://www.disgenet.org/browser/0/1/0/C1527352
